PMC10521544__F6
Homo sapiens, Harmonizome dataset PFOCR Pathway Figure Associations 2024

Network pharmacology and experimental verification-based strategy for exploring the mechanisms of luteolin in the treatment of osteosarcoma (Pathway Figure Optical Character Recognition, )

Study: PMC10521544
Link: https://pfocr.wikipathways.org/figures/PMC10521544__F6.html
Set type: pathway
Association: protein-pathway associations extracted from figures in published literature
Measurement: association by literature curation

Genes (12):
- HPD (4-hydroxyphenylpyruvate dioxygenase)
- AR (androgen receptor)
- MADD (MAP kinase activating death domain)
- SELL (selectin L)
- CAT (catalase)
- COIL (coilin)
- NES (nestin)
- CAD (carbamoyl-phosphate synthetase 2, aspartate transcarbamylase, and dihydroorotase)
- CYC1 (cytochrome c1)
- MEA1 (male-enhanced antigen 1)
- MATK (megakaryocyte-associated tyrosine kinase)
- BAD (BCL2 associated agonist of cell death)
